cellular response to tetrahydrofolate (GO:1904482)
Homo sapiens, miEAA, GO Annotations indirect mature

microRNAs (93):
hsa-miR-7160-5p hsa-miR-6746-5p hsa-miR-3929 hsa-miR-449b-5p hsa-miR-34b-3p hsa-miR-6893-5p hsa-miR-6499-3p hsa-miR-6511a-5p hsa-miR-3613-3p hsa-miR-423-5p hsa-miR-522-3p hsa-miR-655-5p hsa-miR-7107-5p hsa-miR-548e-3p hsa-miR-6735-3p hsa-miR-616-5p hsa-miR-34a-5p hsa-miR-3612 hsa-miR-548c-3p hsa-miR-486-3p hsa-miR-4445-5p hsa-miR-6734-5p hsa-miR-1914-3p hsa-miR-218-5p hsa-miR-579-3p
hsa-miR-4282 hsa-miR-6884-5p hsa-miR-4257 hsa-miR-7114-5p hsa-miR-4649-3p hsa-miR-4478 hsa-miR-2467-3p hsa-miR-34c-5p hsa-miR-219a-5p hsa-miR-3184-5p hsa-miR-4778-5p hsa-miR-373-5p hsa-miR-6840-3p hsa-miR-203a-5p hsa-miR-193b-3p hsa-miR-6805-5p hsa-miR-125b-5p hsa-miR-335-3p hsa-miR-224-3p hsa-miR-6771-5p hsa-miR-665 hsa-miR-371b-5p hsa-miR-6500-3p hsa-miR-1234-3p hsa-miR-4537
hsa-miR-4695-5p hsa-miR-548a-3p hsa-miR-582-5p hsa-miR-5194 hsa-miR-508-3p hsa-miR-548ar-3p hsa-miR-371a-5p hsa-miR-1910-3p hsa-miR-4722-5p hsa-miR-636 hsa-miR-372-5p hsa-miR-664b-3p hsa-miR-4662a-3p hsa-miR-122-3p hsa-miR-134-3p hsa-miR-1304-5p hsa-miR-1827 hsa-miR-4768-3p hsa-miR-921 hsa-miR-4763-5p hsa-miR-6808-5p hsa-miR-548g-3p hsa-miR-485-5p hsa-miR-4302 hsa-miR-101-3p
hsa-miR-3174 hsa-miR-548az-3p hsa-miR-550b-3p hsa-miR-4782-3p hsa-miR-3614-5p hsa-miR-650 hsa-miR-4477a hsa-miR-1292-3p hsa-let-7c-3p hsa-miR-940 hsa-miR-449a hsa-miR-20b-3p hsa-miR-5696 hsa-miR-4641 hsa-miR-3177-5p hsa-miR-6766-3p hsa-miR-548f-3p hsa-miR-6738-5p
